Set: aorta morphogenesis
Species: Homo sapiens
Database: Harmonizome dataset GO Biological Process Annotations 2025
Description: The process in which the anatomical structures of an aorta are generated and organized. An aorta is an artery that carries blood from the heart to other parts of the body. (Gene Ontology, GO_0035909)
Link: http://amigo.geneontology.org/amigo/term/GO:0035909
Set type: biological process
Association: gene-biological process associations from curated gene annotations
Measurement: association by literature curation

Genes (19):
ACVRL1, ADAMTS9, BMPR1A, C1D, DLL4, EFEMP2, ENG, FOXH1, HEY1, HEY2, JAG1, MYLK, PDGFRB, PROX1, RBPJ, TBX1, TBX2, TFAP2B, TGFBR2
